nfkappabrelated
Homo sapiens, Harmonizome dataset GeneRIF Biological Term Annotations

Set type: biological term
Association: gene-biological term associations from literature-supported statements describing functions of genes
Measurement: association by literature curation

Genes (9):
- CCND2 (cyclin D2)
- HMGB1 (high mobility group box 1)
- MMP9 (matrix metallopeptidase 9)
- NFKB1 (nuclear factor kappa B subunit 1)
- PLCE1 (phospholipase C epsilon 1)
- PTGS2 (prostaglandin-endoperoxide synthase 2)
- RELA (RELA proto-oncogene, NF-kB subunit)
- RETN (resistin)
- TP53 (tumor protein p53)
